microRNA set: response to bacterial lipoprotein (GO:0032493)
Species: Rattus norvegicus
Database: miEAA, GO Annotations indirect mature

microRNAs (2):
- rno-miR-144-3p
- rno-miR-344b-1-3p
